H3K9me3_fibroblast of lung_hg19_2 (part 1 of 3)
Homo sapiens, Harmonizome dataset ENCODE Histone Modification Site Profiles

Set type: histone modification site profile
Association: gene-histone modification site profile associations by modification of histone near gene in cell line
Measurement: histone DNA-binding by ChIP-seq

Genes (8139):
A1BG-AS1, A4GALT, AA06, AACSP1, AADAT, AAMDC, AAMP, AAR2, AARS1, AARS2, AARSD1, ABCA1, ABCA15P, ABCA17P, ABCA3, ABCB6, ABCC1, ABCC10, ABCC12, ABCC13, ABCC4, ABCC5, ABCD3, ABCD4, ABCG4,
ABHD1, ABHD11, ABHD14A, ABHD14A-ACY1, ABHD14B, ABHD17B, ABHD17C, ABHD18, ABHD2, ABHD3, ABHD4, ABHD5, ABHD6, ABI2, ABL1, ABL2, ABLIM2, ABLIM3, ABRACL, ABT1, ABTB2, ABTB3, ACAA1, ACAA2, ACAD11,
ACADL, ACADSB, ACAP2, ACAT1, ACAT2, ACBD3, ACBD4, ACBD6, ACCS, ACIN1, ACLY, ACO2, ACOT13, ACOT2, ACOT4, ACOX3, ACOXL, ACP1, ACP4, ACP5, ACP6, ACRBP, ACSL6, ACSM5, ACSS1,
ACSS3, ACTA1, ACTB, ACTC1, ACTL6B, ACTL7A, ACTL7B, ACTL8, ACTL9, ACTN1, ACTN2, ACTR10, ACTR2, ACTR3, ACTR3C, ACTRT2, ACVR1B, ADAD1, ADAD2, ADAM15, ADAM17, ADAM18, ADAM30, ADAM32, ADAM6,
ADAM9, ADAMTS1, ADAMTS15, ADAMTS17, ADAMTS2, ADAMTS20, ADAMTS3, ADAMTS8, ADAMTSL3, ADARB1, ADARB2, ADARB2-AS1, ADAT2, ADCK1, ADCY1, ADCY2, ADCY4, ADCY5, ADCY7, ADCY8, ADCYAP1, ADCYAP1R1, ADD2, ADD3, ADGRA2,
ADGRB3, ADGRD1, ADGRD2, ADGRE2, ADGRE3, ADGRE4P, ADGRG3, ADGRG6, ADGRL1, ADGRL3, ADH5, ADI1, ADIPOR1, ADIPOR2, ADIRF, ADISSP, ADK, ADM, ADM2, ADM5, ADNP2, ADORA1, ADORA2A, ADORA2A-AS1, ADPRH,
ADPRM, ADRA1A, ADRA1B, ADRA1D, ADRA2A, ADRA2B, ADRA2C, ADRB1, ADRB2, ADRB3, ADRM1, ADSS2, AEBP2, AEN, AFAP1L2, AFDN, AFDN-DT, AFF1, AFG1L, AFG3L1P, AFG3L2, AFTPH, AGAP11, AGBL4, AGGF1,
AGPAT2, AGRN, AGTRAP, AHCTF1, AHCYL1, AHDC1, AHNAK, AHR, AHSA1, AIDA, AIF1L, AIFM2, AIFM3, AIMP1, AIMP2, AIP, AIRIM, AJM1, AJUBA, AK5, AK8, AK9, AKAIN1, AKAP1, AKAP10,
AKAP11, AKAP12, AKAP8L, AKAP9, AKIP1, AKIRIN2, AKR1E2, AKR7L, ALCAM, ALDH1A2, ALDH1A3, ALDH1L1, ALDH1L2, ALDH4A1, ALDH6A1, ALDH7A1, ALDOA, ALG11, ALG2, ALG3, ALG5, ALG6, ALG8, ALK, ALKAL1,
ALKBH4, ALKBH5, ALKBH7, ALLC, ALOX12, ALOX15B, ALOX15P1, ALPK3, ALS2, ALS2CL, ALX1, ALX3, ALX4, AMBRA1, AMD1, AMER2, AMER3, AMIGO3, AMN, AMN1, AMOTL1, AMOTL2, AMZ1, ANAPC1, ANAPC13,
ANAPC2, ANAPC4, ANAPC7, ANGEL1, ANGEL2, ANGPTL2, ANGPTL8, ANK1, ANKFY1, ANKH, ANKK1, ANKLE1, ANKMY1, ANKRD10, ANKRD13C, ANKRD13C-DT, ANKRD17, ANKRD18A, ANKRD18B, ANKRD18DP, ANKRD19P, ANKRD20A11P, ANKRD20A5P, ANKRD20A8P, ANKRD24,
ANKRD26P1, ANKRD26P3, ANKRD27, ANKRD29, ANKRD30A, ANKRD30B, ANKRD30BL, ANKRD30BP2, ANKRD33, ANKRD33B, ANKRD34C, ANKRD36BP2, ANKRD37, ANKRD39, ANKRD40, ANKRD46, ANKRD49, ANKRD50, ANKRD52, ANKRD54, ANKRD63, ANO10, ANO2, ANO5, ANO6,
ANO8, ANP32A, ANP32A-IT1, ANP32CP, ANP32E, ANPEP, ANTXR1, ANTXR2, ANXA2, ANXA3, ANXA5, ANXA6, ANXA7, AOPEP, AP1AR, AP1B1, AP1G1, AP1G2, AP1M2, AP1S2, AP2M1, AP2S1, AP3M1, AP3M2, AP4E1,
AP4M1, AP4S1, AP5M1, APAF1, APBA1, APBB1IP, APBB3, APC, APCDD1, APEH, APEX1, APH1A, APH1B, API5, APIP, APLF, APLNR, APLP1, APMAP, APOB, APOBEC3B, APOL5, APP, APPBP2, APRT,
APTX, AQP11, AQP4-AS1, AQP7, AQP7P1, AQR, ARAP2, ARB2A, ARCN1, ARF1, ARF3, ARF4, ARF5, ARFGAP2, ARFGAP3, ARFGEF2, ARFGEF3, ARGLU1, ARHGAP1, ARHGAP12, ARHGAP20, ARHGAP21, ARHGAP26, ARHGAP30, ARHGAP39,
ARHGAP40, ARHGAP44, ARHGAP5, ARHGAP5-AS1, ARHGAP8, ARHGDIA, ARHGDIG, ARHGEF1, ARHGEF10, ARHGEF18, ARHGEF2, ARHGEF25, ARHGEF3, ARID1A, ARIH2, ARIH2OS, ARK2C, ARK2N, ARL13B, ARL14EP, ARL16, ARL2BP, ARL3, ARL4A, ARL4D,
ARL5B, ARL5C, ARL6IP1, ARL6IP4, ARL6IP6, ARL8A, ARL8B, ARMC1, ARMC10, ARMC8, ARMH3, ARNT, ARPC1A, ARPC1B, ARPC2, ARPC3, ARPC4, ARPC4-TTLL3, ARPC5, ARPC5L, ARRB2, ARRDC1-AS1, ARRDC4, ARSA, ARSJ,
ART3, ART5, ARX, ASAH2B, ASB10, ASB13, ASB16-AS1, ASB2, ASB3, ASB7, ASCC2, ASCL2, ASF1A, ASH1L, ASIC4, ASNS, ASNSD1, ASPA, ASPNAT, ASRGL1, ASTE1, ASTN2, ASXL1, ASXL2, ASXL3,
ASZ1, ATAD2B, ATAD5, ATF1, ATF2, ATF4, ATF5, ATF6, ATF7IP2, ATG101, ATG14, ATG16L1, ATG16L2, ATG2A, ATG2B, ATG3, ATG4B, ATG4C, ATG4D, ATG5, ATL3, ATOH1, ATOH8, ATP10A, ATP11A,
ATP13A1, ATP13A2, ATP1A1, ATP1B2, ATP2C2, ATP5F1A, ATP5F1C, ATP5IF1, ATP5MC1, ATP5MC3, ATP5MF, ATP5MF-PTCD1, ATP5MJ, ATP5MK, ATP5PB, ATP5PF, ATP5PO, ATP6V0A2, ATP6V0C, ATP6V0CP3, ATP6V0D1, ATP6V0E2, ATP6V1A, ATP6V1D, ATP6V1E1,
ATP6V1G1, ATP6V1G2, ATP6V1H, ATP7B, ATP8A1, ATP8B1, ATP8B5P, ATP9B, ATPAF2, ATRX, ATXN10, ATXN1L, ATXN2, ATXN7, ATXN7L3B, ATXN8OS, AUNIP, AUP1, AURKAIP1, AURKB, AURKC, AUTS2, AVEN, AVL9, AVP,
AVPI1, AVPR1B, AXL, AZI2, AZIN2, B2M, B3GALNT2, B3GALT5, B3GALT6, B3GAT1-DT, B3GAT2, B3GNT2, B3GNT3, B3GNT7, B3GNT9, B4GALNT2, B4GALT1, B4GALT2, B4GALT3, B4GALT5, B9D1, BABAM2, BACE2, BAG1, BAG4,
BAG5, BAGE, BAGE2, BAGE3, BAGE4, BAGE5, BAK1, BANK1, BANP, BARHL1, BARHL2, BARX1, BARX2, BASP1, BASP1-AS1, BASP1P1, BATF3, BAZ1A, BAZ1B, BAZ2B, BBC3, BBIP1, BBLN, BBOF1, BBS10,
BBS5, BBS7, BCAN, BCAT2, BCKDK, BCL10, BCL11A, BCL11B, BCL2L10, BCL2L11, BCL2L13, BCL2L2, BCL2L2-PABPN1, BCL6B, BCL7C, BCL9L, BCORP1, BCR, BCS1L, BDNF-AS, BEAN1, BEND2, BEND4, BEND6, BET1L,
BFAR, BFSP2, BHLHA15, BHLHE40, BHLHE41, BHMT, BHMT2, BICD2, BICDL3P, BIK, BIN1, BIN3, BIRC5, BIRC6, BIRC7, BIRC8, BIVM, BKGD, BLCAP, BLMH, BLOC1S1, BLOC1S1-RDH5, BLOC1S2, BLOC1S3, BLOC1S4,
BLOC1S5, BLOC1S5-TXNDC5, BLOC1S6, BLTP2, BLVRB, BMF, BMP1, BMP2, BMP3, BMP4, BMP7, BMP8A, BMPR1A, BMPR2, BMS1P4, BNC1, BNIP1, BNIP2, BNIP3, BNIP3L, BOC, BOLA1, BOLL, BORA, BORCS6,
BORCS8, BORCS8-MEF2B, BPIFA2, BPNT2, BRAF, BRCA1, BRCA2, BRD1, BRD7P3, BRDT, BRINP1, BRINP2, BRIX1, BRMS1, BROX, BRPF1, BRWD1, BRWD1-AS1, BST1, BTAF1, BTBD10, BTBD18, BTBD6, BTC, BTF3L4,
BTG1, BTG2, BTG3, BTN1A1, BTN2A1, BUB1, BUD13, BUD23, BYSL, BZW1, C10orf53, C10orf88, C11orf24, C11orf52, C11orf68, C11orf86, C11orf87, C11orf96, C12orf42, C12orf56, C12orf76, C14orf119, C14orf132, C14orf39, C15orf40,
C15orf61, C15orf62, C16orf82, C16orf90, C17orf100, C17orf107, C18ORF21, C18orf54, C18orf63, C19orf25, C19orf33, C19orf48P, C19orf53, C1GALT1, C1orf146, C1orf174, C1orf220, C1orf50, C1orf52, C1orf56, C1orf87, C1orf94, C1QL1, C1QL3, C1QL4,
C1QTNF1, C1QTNF7, C1QTNF9, C1RL, C1RL-AS1, C21orf58, C2CD4B, C2CD4C, C2CD4D, C2orf15, C2orf42, C2orf68, C2orf72, C2orf76, C2orf81, C3orf38, C3orf52, C3orf80, C4orf33, C4orf36, C4orf46, C5orf15, C5orf47, C5orf52, C5orf58,
C5orf63, C6orf118, C6orf120, C6orf132, C6orf141, C6orf62, C7orf57, C8orf33, C8orf44, C8orf44-SGK3, C8orf74, C8orf76, C8orf82, C9orf152, C9orf163, C9orf72, C9orf78, C9orf85, CA10, CA3, CA4, CA5B, CA8, CA9, CAAP1,
CAB39L, CABIN1, CABLES1, CABP5, CABP7, CABYR, CACNA1B, CACNA1E, CACNA1G, CACNA1I, CACNA2D3, CACNB1, CACNB4, CACNG3, CACUL1, CADM1, CADM2, CADPS, CADPS2, CALCA, CALCB, CALCOCO2, CALHM6, CALM1, CALM3,
CALML3, CALML5, CALN1, CALR, CALU, CALY, CAMK1D, CAMK2D, CAMK2N1, CAMK4, CAMKMT, CAMSAP1, CAND1, CAND2, CANX, CAP1, CAPN1, CAPN10, CAPN3, CAPN7, CAPNS1, CAPRIN1, CAPZB, CARD11, CARHSP1,
CARM1, CARMIL1, CARMIL3, CARMN, CARS1, CARTPT, CASC2, CASC3, CASD1, CASP2, CASP6, CASP7, CASP8AP2, CASR, CAST, CASZ1, CATSPER1, CATSPER2, CATSPER2P1, CATSPERE, CATSPERG, CATSPERT, CATSPERZ, CAV1, CAVIN1,
CAVIN2, CAVIN3, CBLB, CBLN1, CBLN3, CBLN4, CBR1, CBR3, CBS, CBX1, CBX3, CBX3P2, CBX4, CBX7, CBY1, CBY3, CC2D2B, CCAR1, CCBE1, CCDC107, CCDC110, CCDC116, CCDC12, CCDC122, CCDC126,
CCDC127, CCDC137, CCDC138, CCDC14, CCDC140, CCDC142, CCDC144A, CCDC144BP, CCDC144CP, CCDC144NL, CCDC146, CCDC148, CCDC150, CCDC166, CCDC17, CCDC175, CCDC177, CCDC18, CCDC180, CCDC184, CCDC185, CCDC186, CCDC25, CCDC39, CCDC40,
CCDC47, CCDC51, CCDC6, CCDC60, CCDC61, CCDC71, CCDC74A, CCDC8, CCDC80, CCDC81, CCDC83, CCDC85C, CCDC86, CCDC87, CCDC88A, CCDC88B, CCDC88C, CCDC9, CCDC90B, CCDC92, CCDC93, CCDC9B, CCER1, CCIN, CCK,
CCL25, CCL26, CCN1, CCN3, CCNA1, CCNB1, CCNB2, CCNC, CCND2, CCND3, CCNDBP1, CCNE2, CCNG1, CCNG2, CCNI2, CCNJ, CCNL2, CCNO, CCNQP1, CCNT2, CCNYL1, CCP110, CCPG1, CCS, CCSER1,
CCT2, CCT3, CCT4, CCT6A, CCT8, CCT8L2, CD164, CD177, CD1D, CD200, CD226, CD276, CD2BP2, CD300A, CD300C, CD302, CD33, CD38, CD40, CD44, CD46, CD47, CD5, CD55, CD59,
CD7, CD70, CD72, CD81, CD82, CD83, CD8A, CD9, CD93, CDADC1, CDAN1, CDC123, CDC14A, CDC14C, CDC16, CDC20, CDC25A, CDC27, CDC37, CDC37L1, CDC42, CDC42EP1, CDC42EP2, CDC42EP3, CDC42EP4,
CDC42SE1, CDC45, CDC50B, CDCA2, CDCA3, CDCA8, CDCP1, CDH1, CDH11, CDH13, CDH2, CDH23, CDH3, CDH5, CDH7, CDH8, CDHR1, CDHR3, CDIP1, CDIPT, CDK1, CDK10, CDK12, CDK13, CDK17,
CDK2, CDK20, CDK2AP1, CDK4, CDK5R2, CDK5RAP1, CDK5RAP3, CDK6, CDK7, CDKL2, CDKN1B, CDKN2A, CDKN2A-AS1, CDKN2AIP, CDKN2B, CDKN2B-AS1, CDKN2C, CDKN3, CDNF, CDO1, CDON, CDPF1, CDR2L, CDRT4, CDS1,
CDT1, CDV3, CDYL, CDYL2, CEACAM18, CEACAM19, CEACAM8, CEBPA, CEBPG, CEBPZ, CECR7, CELA1, CELF1, CELF3, CELF4, CELF6, CELSR1, CELSR2, CELSR3, CEMIP, CENATAC, CENPB, CENPBD1P, CENPC, CENPL,
CENPM, CENPN, CENPT, CENPV, CEP104, CEP164, CEP170, CEP350, CEP41, CEP44, CEP57, CEP63, CEP68, CEP76, CEP83, CEP85, CEP89, CEP95, CEPT1, CERCAM, CERK, CERS1, CERS2, CERS3, CERS4,
CERS5, CERS6, CERT1, CES2, CFAP144, CFAP144P1, CFAP184, CFAP20, CFAP20DC, CFAP210, CFAP263, CFAP298, CFAP410, CFAP43, CFAP44, CFAP45, CFAP53, CFAP58, CFAP61, CFDP1, CFL1, CFLAR, CFTR, CGAS, CGB1,
CGB2, CGGBP1, CGNL1, CGRRF1, CHAC1, CHAD, CHAT, CHCHD3, CHCHD4, CHCHD5, CHCHD6, CHCHD7, CHCT1, CHD3, CHD4, CHDH, CHEK2P2, CHERP, CHFR, CHIC2, CHLSN, CHMP2B, CHMP4A, CHMP5, CHN2,
CHP1, CHP2, CHPF2, CHRAC1, CHRD, CHRM4, CHRNA3, CHRNA7, CHRNB4, CHRNE, CHRNG, CHST1, CHST10, CHST15, CHST2, CHST6, CHST9, CHTF8, CHTOP, CHUK, CIAO2B, CIART, CIB1, CIB2, CIDEA,
CIDECP1, CILK1, CILP2, CIMAP1A, CIMAP1B, CIMAP1C, CIMIP1, CIMIP2C, CIP2A, CIPC, CIRSR, CISD1, CISD3, CIT, CITED1, CITED2, CKAP2L, CKAP4, CKAP5, CKB, CKLF, CKLF-CMTM1, CLASP1, CLASRP, CLCN2,
CLCN5, CLCN6, CLDN1, CLDN11, CLDN17, CLDN23, CLDN3, CLDN4, CLDN8, CLEC14A, CLEC16A, CLEC2D, CLEC4G, CLEC4GP1, CLEC9A, CLGN, CLHC1, CLIC6, CLINT1, CLIP2, CLK2P1, CLK4, CLLU1-AS1, CLMN, CLMP,
CLN8, CLNS1A, CLPB, CLPS, CLPSL2, CLPX, CLSTN2, CLSTN3, CLTC, CLUL1, CLVS2, CLXN, CLYBL, CMAS, CMC1, CMC2, CMPK1, CMTM1, CMTM4, CMTM6, CMTM8, CMTR1, CMTR2, CNBP, CNGA3,
CNGA4, CNIH1, CNIH3, CNIH4, CNKSR3, CNMD, CNNM1, CNNM2, CNNM4, CNOT1, CNOT10, CNOT2, CNOT6L, CNOT9, CNP, CNPPD1, CNR1, CNST, CNTD1, CNTFR, CNTLN, CNTN1, CNTN4, CNTNAP2, CNTNAP5,
COA3, COA7, COA8, COASY, COBL, COBLL1, COCH, COG1, COG2, COG3, COG4, COG7, COG8, COL12A1, COL14A1, COL15A1, COL1A1, COL22A1, COL24A1, COL25A1, COL4A1, COL4A2, COL4A3, COL4A4, COL5A3,
COL6A1, COL6A3, COL6A4P1, COL7A1, COL8A1, COL9A2, COLGALT1, COMMD2, COMMD6, COMP, COMT, COPA, COPE, COPG1, COPS2, COPS3, COPS6, COPS8, COQ10A, COQ10B, COQ4, COQ5, COQ6, CORO6, CORT,
COTL1, COX10, COX11, COX14, COX15, COX18, COX4I2, COX5A, COX5B, COX6A1, COX6A2, COX6C, COX7A2, COX7A2L, COX7C, COX8A, COX8C, COXFA4L2, CPA1, CPA4, CPAMD8, CPAP, CPD, CPEB1, CPEB2,
CPEB3, CPLX2, CPNE1, CPNE3, CPNE4, CPNE7, CPNE8, CPNE9, CPOX, CPPED1, CPQ, CPSF2, CPSF3, CPSF7, CPT1C, CPVL, CPXCR1, CPXM1, CPXM2, CPZ, CR1L, CR2, CRABP1, CRACDL, CRAT,
CRCT1, CREB3L1, CREB3L2, CREBBP, CREBZF, CREG1, CREM, CRH, CRHBP, CRIM1, CRIP1, CRIP2, CRIPT, CRISP2, CRKL, CRLS1, CRMP1, CRNDE, CRTAC1, CRTC2, CRY1, CRYAA, CRYBG1, CRYGN, CRYM,
CRYZL1, CS, CSDE1, CSE1L, CSF1, CSF2, CSGALNACT2, CSKMT, CSMD1, CSMD2, CSNK1A1, CSNK1A1L, CSNK1A1P1, CSNK1E, CSNK1G1, CSNK2A1, CSPG5, CSRP1, CSRP2, CST2, CSTF3, CT45A6, CT47B1, CT62, CT83,
CTAG2, CTAGE1, CTAGE10P, CTAGE11P, CTBP1, CTBP1-DT, CTBP2, CTDSP1, CTDSP2, CTHRC1, CTIF, CTNNA2, CTNNB1, CTR9, CTSA, CTSB, CTSC, CTSD, CTSG, CTSL, CTSL3P, CTSLP8, CTSZ, CTTNBP2, CTTNBP2NL,
CUEDC1, CUL1, CUL4A, CUL7, CUTC, CWC15, CWC22, CWC25, CWH43, CX3CL1, CXADRP2, CXADRP3, CXCL12, CXCL14, CXCL16, CXCL3, CXCR4, CXCR5, CYB561, CYB5A, CYB5D2, CYB5R1, CYBC1, CYBRD1, CYP11B1,
CYP17A1, CYP1A1, CYP1B1, CYP20A1, CYP24A1, CYP26A1, CYP26B1, CYP26C1, CYP27B1, CYP2D6, CYP2D7, CYP2E1, CYP2F1, CYP2R1, CYP39A1, CYP4F11, CYP4F12, CYP4F2, CYP4F24P, CYP4F29P, CYP4F3, CYP4F35P, CYP4F8, CYP51A1, CYP7B1,
CYSTM1, CYTH2, CYTH3, CYTH4, CYYR1, D2HGDH, DAAM1, DAAM2, DACT1, DACT2, DAGLA, DAGLB, DALRD3, DAP3, DAPK1, DARS1, DARS2, DAZAP1, DAZAP2, DAZL, DBI, DBIL5P, DBP, DBR1, DBX1,
DCAF12, DCAF12L1, DCAF12L2, DCAF17, DCAF4, DCAF4L1, DCAF4L2, DCAF5, DCAF6, DCAF7, DCAF8, DCAKD, DCANP1, DCBLD1, DCBLD2, DCHS2, DCK, DCLK2, DCLRE1C, DCP1B, DCP2, DCPS, DCTN2, DCTN3, DCTN5,
DCTPP1, DCUN1D2, DCUN1D5, DDA1, DDAH2, DDB2, DDHD1, DDI1, DDIT3, DDIT4, DDN, DDOST, DDX1, DDX10, DDX11L1, DDX11L9, DDX17, DDX19B, DDX20, DDX24, DDX25, DDX27, DDX39A, DDX3X, DDX4,
DDX42, DDX43, DDX46, DDX49, DDX5, DDX50, DDX55, DDX56, DDX6, DDX60L, DECR1, DEDD2, DEFA4, DEFB108B, DEFB124, DEGS2, DEK, DEMA1, DENND1A, DENND2B, DENND4A, DENND4B, DENND5A, DENR, DEPDC1B,
DEPDC4, DEPDC7, DEPP1, DERL1, DERL3, DES, DESI1, DFFB, DGAT2, DGCR6L, DGKD, DGKE, DGKG, DGKH, DGKQ, DGUOK, DHCR7, DHDDS, DHODH, DHPS, DHRS1, DHRS2, DHRS3, DHRS4, DHRS4-AS1,
DHRS7C, DHTKD1, DHX15, DHX29, DHX33, DHX37, DHX38, DHX40, DHX9, DIABLO, DIDO1, DIMT1, DIO3, DIP2C-AS1, DIPK1C, DIPK2A, DIRAS3, DIS3, DISC1, DISP2, DISP3, DKFZP434A062, DKFZp434L192, DKFZp451B082, DKK1,
DKK2, DKKL1, DLAT, DLD, DLEU2, DLG5, DLGAP1, DLGAP2, DLGAP3, DLL1, DLL4, DLX3, DLX4, DLX5, DLX6, DMGDH, DMRT2, DMRTA1, DMRTA2, DMRTB1, DMRTC2, DMXL1, DMXL2, DNAAF2, DNAAF5,
DNAH11, DNAH14, DNAH17, DNAH3, DNAH9, DNAI1, DNAJA1, DNAJA2, DNAJA3, DNAJB1, DNAJB12, DNAJB2, DNAJB3P, DNAJB9, DNAJC11, DNAJC14, DNAJC15, DNAJC16, DNAJC18, DNAJC2, DNAJC21, DNAJC22, DNAJC25, DNAJC25-GNG10, DNAJC27,
DNAJC27-AS1, DNAJC28, DNAJC30, DNAJC7, DNAJC8, DNAJC9, DNAJC9-AS1, DNASE2, DND1, DNER, DNLZ, DNM1P35, DNMT1, DNMT3B, DNPEP, DNTTIP2, DOC2A, DOCK1, DOCK10, DOCK2, DOCK3, DOCK6, DOCK9, DOK1, DOK2,
DOK5, DOK6, DOLK, DPCD, DPEP1, DPEP3, DPF3, DPH1, DPM1, DPP3, DPP6, DPP8, DPPA2, DPPA3, DPPA4, DPPA5, DPRX, DPY19L1, DPY19L2P2, DPY19L3, DPYS, DPYSL2, DPYSL3, DPYSL5, DR1,
DRAM1, DRAM2, DRAP1, DRC10, DRC11, DRC5, DRC8, DRD2, DRD5, DRG2, DSC1, DSC2, DSC3, DSCAM, DSCAM-AS1, DSE, DSEL, DSG2, DSG3, DSP, DSTN, DSTYK, DTD2, DTNB, DTNBP1,
DTX1, DTYMK, DUOX1, DUOXA1, DUS3L, DUSP1, DUSP12, DUSP18, DUSP2, DUSP22, DUSP23, DUSP29, DUSP4, DUSP5, DUSP6, DXO, DYDC1, DYDC2, DYNC1H1, DYNC1I2, DYNLRB1, DYNLT1, DYNLT2, DYNLT4, DYRK1B,
DYSF, DZANK1, DZIP1, DZIP3, E2F5, E2F6, E2F7, EAF1, EARS2, EBF1, EBF2, EBF3, EBF4, ECE1, ECE2, ECEL1P2, ECHDC2, ECHDC3, ECI1, ECI2, ECPAS, ECRG4, ECSIT, ECT2L, EDARADD,
EDC3, EDEM3, EDF1, EDIL3, EDN2, EDRF1, EEF1A1, EEF1AKMT1, EEF1AKMT2, EEF1D, EEF1E1, EEF1E1-BLOC1S5, EEF1G, EEF2K, EEPD1, EFCAB10, EFCAB13, EFCAB14, EFCC1, EFHD2, EFL1, EFNA1, EFNA3, EFNA5, EFNB2,
EFR3A, EFS, EGFLAM, EGLN2, EGLN3, EGOT, EGR1, EGR2, EGR3, EGR4, EHD1, EHD3, EHD4, EHMT1, EID2B, EID3, EIF1, EIF2A, EIF2AK1, EIF2AK3, EIF2AK4, EIF2B2, EIF2B3, EIF2B4, EIF2S1,
EIF3A, EIF3G, EIF3J, EIF3L, EIF3M, EIF4A1, EIF4A3, EIF4B, EIF4E, EIF4EBP1, EIF4G1, EIF4G2, EIF5, EIF5A, EIF5A2, EIF5B, EIF6, EIPR1, ELAVL2, ELAVL3, ELAVL4, ELF4, ELL2, ELMO1, ELMO3,
ELOA2, ELOA3BP, ELOA3P, ELOB, ELOVL2, ELOVL3, ELP2, ELP4, EMB, EMBP1, EMC1, EMC10, EMC6, EMG1, EMID1, EMILIN1, EMILIN3, EML2, EML3, EML4, EML6, EMP2, EMSY, EMX1, EMX2,
EMX2OS, EN1, EN2, ENC1, ENDOD1, ENDOG, ENDOU, ENDOV, ENO1, ENO1-AS1, ENOPH1, ENOSF1, ENPP4, ENPP7, ENTHD1, ENTPD2, ENTPD3, ENTPD5, ENTPD6, ENTPD7, ENTR1, ENTREP3, EOLA2, EOMES, EP300,
EP400, EPAS1, EPB41, EPB41L4A, EPB41L4B, EPC1, EPC2, EPCAM, EPDR1, EPG5, EPHA10, EPHA2, EPHA4, EPHA5, EPHA6, EPHA7, EPHB6, EPHX3, EPHX4, EPM2A, EPO, EPRS1, EPS15, EPS15L1, EPS8L3,
ERAL1, ERAP1, ERBB4, ERC1, ERCC2, ERCC3, ERCC5, ERCC6, ERF, ERG, ERG28, ERI1, ERI2, ERICH1, ERICH5, ERICH6, ERLEC1, ERLIN2, ERLN, ERMARD, ERMP1, ERN2, ERO1A, ERP29, ERRFI1,
ERVK13-1, ERVMER34-1, ESCO1, ESD, ESF1, ESPL1, ESPNL, ESRP1, ESRP2, ESRRA, ESRRG, ESYT1, ESYT3, ETF1, ETFA, ETFDH, ETNK1, ETNPPL, ETS2, ETV3, ETV5, ETV7, EVX1, EVX2, EWSR1,
EXD1, EXD2, EXO1, EXOC1, EXOC3, EXOC3-AS1, EXOC5, EXOC6B, EXOC7, EXOC8, EXOG, EXOSC10, EXOSC2, EXOSC3, EXOSC8, EXT1, EXT2, EXTL3, EYA4, EZH1, EZR, F13A1, F2R, F2RL1, F3,
F7, FAABTP, FAAH, FAAP100, FAAP24, FABP5, FADS2, FAF2, FAH, FAHD1, FAHD2A, FAM107B, FAM110C, FAM111A, FAM114A1, FAM114A2, FAM117A, FAM120A, FAM120A2P, FAM120AOS, FAM120B, FAM131B, FAM133A, FAM133B, FAM135B,
FAM13B, FAM151B, FAM153CP, FAM161B, FAM162A, FAM162B, FAM163A, FAM167A, FAM170B, FAM171B, FAM174A, FAM174C, FAM178B, FAM181B, FAM184B, FAM193B, FAM201A, FAM20A, FAM215A, FAM217A, FAM217B, FAM218A, FAM219A, FAM219B, FAM228A,
FAM234A, FAM238A, FAM24B, FAM24B-CUZD1, FAM27E5, FAM30A, FAM3D, FAM43A, FAM43B, FAM47A, FAM47B, FAM47C, FAM47E-STBD1, FAM50B, FAM53A, FAM76A, FAM76B, FAM78B, FAM86C1P, FAM86HP, FAM89A, FAM89B, FAM8A1, FAM91A1, FAM9A,
FAM9C, FANCA, FANCD2, FANCD2OS, FANCF, FANCM, FANK1, FAR1, FARP1, FARP2, FARSB, FASN, FASTK, FASTKD3, FASTKD4, FAT4, FAXC, FBLIM1, FBLL1, FBLN1, FBN2, FBP1, FBRS, FBXL12, FBXL13,
FBXL15, FBXL17, FBXL20, FBXL5, FBXL8, FBXO11, FBXO21, FBXO22, FBXO31, FBXO32, FBXO34, FBXO36, FBXO38, FBXO39, FBXO42, FBXO43, FBXO46, FBXO47, FBXO48, FBXO5, FBXO6, FBXO8, FBXW11, FCAR, FCSK,
FDFT1, FDX1, FDXR, FEM1A, FEM1B, FERD3L, FERMT3, FES, FEV, FEZ1, FEZF1, FEZF2, FGD6, FGF13, FGF14, FGF14-IT1, FGF5, FGFBP2, FGFR2, FGFR3, FGR, FHAD1, FHIP1A, FHIP2B, FHIT,
FHOD1, FIBIN, FICD, FIG4, FIGLA, FIGNL1, FIP1L1, FIS1, FITM2, FIZ1, FKBP10, FKBP2, FKBP3, FKBP6, FKBP9, FKBPL, FKRP, FLACC1, FLCN, FLI1, FLJ13224, FLJ21408, FLJ30679, FLJ36000, FLJ37035,
FLJ42351, FLNB, FLNC, FLOT2, FLT1, FLVCR1, FLVCR1-DT, FMC1, FMNL2, FMNL3, FMR1NB, FN3K, FNDC1, FNDC11, FNDC3B, FNIP1, FOLH1, FOLR3, FOS, FOSL1, FOSL2, FOXA2, FOXA3, FOXB1, FOXB2,
FOXC1, FOXC2, FOXD1, FOXD3, FOXD4L1, FOXE1, FOXF1, FOXG1, FOXI1, FOXI2, FOXJ1, FOXJ3, FOXL1, FOXL2, FOXL2NB, FOXN1, FOXN2, FOXO1, FOXO3, FOXO3B, FOXP1, FOXP2, FOXP4, FOXQ1, FOXR1,
FOXRED2, FOXS1, FRAS1, FREM2, FREM3, FRG1, FRG1BP, FRG2C, FRMD4B, FRMD6-AS1, FRMD8, FRMPD1, FRY, FRZB, FSCN1, FSCN2, FSIP2, FSTL1, FSTL5, FTH1, FTHL17, FTL, FTLP10, FTMT, FTSJ3,
FUCA2, FUOM, FUS, FUT2, FUT2BP, FUT4, FUT9, FXR1, FXYD5, FYCO1, FYTTD1, FZD1, FZD10, FZD2, FZD3, FZD4, FZD6, FZD7, FZD9, G0S2, G2E3, G3BP2, GAB1, GAB2, GAB4,
GABARAP, GABARAPL1, GABARAPL2, GABARAPL3, GABBR2, GABPA, GABPB2, GABRA1, GABRG3, GAD1, GAD2, GADD45A, GADD45G, GADD45GIP1, GAGE12F, GAGE12J, GAGE2C, GAGE2E, GAGE4, GAGE5, GAGE7, GALK1, GALK2, GALNT10, GALNT12,
GALNT13, GALNT14, GALNT17, GALNT4, GALNTL5, GALNTL6, GALP, GALR1, GALR2, GALR3, GANAB, GAPDH, GAPDHS, GAPVD1, GAREM2, GARIN5A, GARS1, GAS1, GAS2L1, GAS2L3, GAS6, GAS7, GASK1B, GATA2, GATA3,
GATA4, GATM, GBA2, GBF1, GBGT1, GBP2, GBP5, GBX2, GCA, GCC1, GCC2, GCDH, GCFC2, GCLC, GCM2, GCNT3, GCSAML, GDAP2, GDE1, GDF1, GDF15, GDF6, GDF7, GDI2, GDPD1,
GDPD5, GDPGP1, GEMIN4, GEMIN5, GEN1, GET3, GET4, GFM1, GFPT1, GFRA1, GFRA2, GFUS, GGA3, GGCT, GGCX, GGN, GGNBP2, GGT5, GGT8P, GGTA1P, GGTLC1, GHITM, GHR, GHSR, GID4,
GID8, GIGYF2, GIMAP6, GIMAP7, GIMAP8, GINM1, GINS1, GINS4, GIPC2, GIPC3, GIPR, GJA1, GJA4, GJB2, GJB4, GJC1, GJD2, GK2, GK5, GLB1, GLB1L, GLB1L2, GLCE, GLDC, GLDN,
GLG1, GLIS3, GLMN, GLMP, GLO1, GLP2R, GLRA3, GLS2, GLT1D1, GLTPD2, GLUD1, GLUD2, GLUL, GLYCTK, GLYR1, GMCL1, GMFB, GMNN, GMPPA, GMPS, GNA13, GNA14, GNAI1, GNAI2, GNAI3,
GNAO1, GNAO1-AS1, GNAS, GNAS-AS1, GNB1L, GNG12, GNG13, GNG4, GNG5, GNG8, GNMT, GNPDA2, GNS, GOLGA1, GOLGA2, GOLGA3, GOLGA4, GOLGA5, GOLGA7, GOLGA8B, GOLGB1, GOLT1B, GON7, GORASP1, GOT1,
GP1BB, GPALPP1, GPAM, GPAT3, GPATCH1, GPATCH11, GPATCH2L, GPATCH8, GPC2, GPC3, GPC6, GPCPD1, GPHN, GPHRA, GPN2, GPNMB, GPR107, GPR12, GPR135, GPR137B, GPR139, GPR143, GPR148, GPR149, GPR157,
GPR158, GPR160, GPR176, GPR180, GPR20, GPR25, GPR26, GPR31, GPR35, GPR37, GPR39, GPR45, GPR50, GPR6, GPR62, GPR63, GPR78, GPR83, GPR88, GPRC5A, GPRC5B, GPRC5C, GPRIN2, GPS2, GPSM1,
GPX1, GPX3, GRAMD4, GRB2, GREB1L, GREM1, GRHL2, GRIA2, GRIA4, GRID2, GRID2IP, GRIK1, GRIN2A, GRIN2C, GRIN3A, GRK1, GRK4, GRK5, GRK7, GRM3, GRM6, GRM7, GRM8, GRN, GRSF1,
GRTP1, GRWD1, GRXCR1, GSC, GSC2, GSDMD, GSDME, GSN, GSPT1, GSPT2, GSR, GSS, GSTCD, GSTK1, GSTM4, GSTM5, GSTO2, GSTP1, GSX1, GSX2, GTF2A1L, GTF2B, GTF2F1, GTF2F2, GTF2H5,
GTF2I, GTF2IRD1, GTF3A, GTF3C2, GTF3C3, GTF3C6, GTPBP1, GTPBP3, GTPBP4, GTPBP8, GTSE1, GTSE1-DT, GUCA2A, GUCD1, GUCY1A1, GUCY2D, GUK1, GULP1, GUSB, GUSBP10, GUSBP11, GUSBP5, GZF1, H1-1, H1-4,
H1-5, H1-6, H1-7, H19, H2AC1, H2AC11, H2AC15, H2AC20, H2AC21, H2AC25, H2AC2P, H2AC6, H2AJ, H2AX, H2BC1, H2BC15, H2BC21, H2BC26, H2BC3, H2BC4, H2BC5, H2BC6, H2BW1, H3-3A, H3-3B,
H3-4, H3-5, H3C11, H3C6, H3P6, H4C13, H4C16, H4C6, H4C7, H4C9, HACD3, HACD4, HACL2, HADHA, HADHB, HAGH, HAL, HAMP, HAND1, HAND2, HAND2-AS1, HAP1, HAPLN3, HAPLN4, HAUS1,
HAUS3, HAUS4, HAUS6, HAVCR1, HBM, HBZ, HCAR1, HCCAT5, HCFC1R1, HCFC2, HCG4, HCK, HCN1, HCN4, HCRTR1, HDAC1, HDAC2, HDAC9, HDGF, HDGFL1, HDGFL2, HDGFL3, HDHD3, HDHD5-AS1, HDLBP,
HEATR5A, HEATR5B, HECA, HECTD1, HECW2, HELLS, HENMT1, HERC2P2, HERC2P4, HERC4, HERC5, HERC6, HERPUD1, HERPUD2, HES2, HES6, HES7, HEXA, HEXA-AS1, HEXB, HEXIM2, HEY2, HGC6.3, HGS, HHAT,
HHEX, HHIP, HHIPL1, HIF1A, HIGD1A, HIGD1C, HILPDA, HINT1, HINT2, HINT3, HIPK1, HIPK2, HIPK3, HIVEP1, HIVEP2, HJURP, HK1, HLA-E, HLA-H, HLA-L, HLCS, HLF, HLTF, HM13, HMCES,
HMG20B, HMGA1, HMGA2, HMGB2, HMGCL, HMGCLL1, HMGCR, HMGCS1, HMGN1, HMGN2, HMGXB4, HMOX2, HMSD, HMX2, HMX3, HNF1B, HNRNPA0, HNRNPA2B1, HNRNPA3P1, HNRNPD, HNRNPDL, HNRNPF, HNRNPH1, HNRNPH3, HNRNPK,
HNRNPL, HNRNPM, HNRNPU, HNRNPUL2, HNRNPUL2-BSCL2, HOMER1, HOMER3, HOOK1, HOOK2, HORMAD1, HORMAD2, HOTAIRM1, HOTTIP, HOXA1, HOXA11, HOXA11-AS, HOXA13, HOXA5, HOXA7, HOXA9, HOXB13, HOXB2, HOXB5, HOXB6, HOXB8
